LEVOSIMENDAN
Homo sapiens, DSigDB

Evidence: text mining of abstracts

Genes named with it (6):
- INS (insulin): PMID 21288207, 23439940, 23440086, 22726656, 22763935, 23506497
- IL6 (interleukin 6): PMID 24633188, 24549281, 23957729, 24361133, 22938184, 22920500
- PDE1B (phosphodiesterase 1B): PMID 22343797, 21208156, 20592177, 20592177, 20811386
- TNF (tumor necrosis factor): PMID 22735864, 24361133, 23937651, 22920500, 20849043
- SLC7A1 (solute carrier family 7 member 1): PMID 23673724, 22843162, 22722773, 22362016, 22584643
- DDR2 (discoidin domain receptor tyrosine kinase 2): PMID 23228313, 21400728, 23517167, 20842563, 22763935, 20858239
